Organism: Homo sapiens
Source: Harmonizome dataset CTD Gene-Disease Associations
Set type: disease
Association: gene-disease associations by manual literature curation
Measurement: association by literature curation

Genes (793):
CSF2, CSF3, TERC, TERT, IFNG, TNF, CASP3, TP53, GSTP1, CDKN1A, CYP3A4, ABCB1, SLC22A7, IL6, IL1B, CYP2C9, RELA, CXCL8, BCL2, CDKN1B, ABCG2, NR3C1, CAT, BAX, VEGFA,
CYP1A2, TGFB1, MPO, ABCC2, DDIT3, CCL2, SLC22A1, CCND1, GADD45A, NOS2, PARP1, DUSP1, HMOX1, FAS, IL1A, CYP2E1, CYP1A1, PTGS2, NFKB1, RB1, GSTT1, JUN, MYC, BCL2L1, CDKN2A,
HSPA8, CASP8, IL4, FOS, CDK2, CLU, UGT1A1, ABCC1, HSPA1A, ALB, CASP9, S100A9, SOD2, PPARG, TIMP1, EGR1, PLA2G4A, ABCB11, CYP1B1, IGF1, IGFBP3, NQO1, IL10, NR1I2, CYP2D6,
CYP2C19, ABCC3, VIM, UNG, CCNB1, XIAP, ALDH1A1, ASNS, GSTM1, MMP2, CYP3A5, PCNA, SLC22A2, CTNNB1, GPX3, GCLC, SERPINE1, ICAM1, MBP, TAGLN, F3, NAT2, CYP2C8, MAPK3, MGMT,
SPARC, H2AX, SAT1, S100A8, SOD1, CCNG1, POR, CCND3, SPP1, COL3A1, UGT2B17, IL2, CASP7, CCNA2, MAPK1, CYP2B6, WEE1, GCLM, IL5, SLC3A2, UGT1A6, VCAM1, NFKBIA, MMP3, CDK1,
DNAJA1, GPX2, THBS1, GSR, AKT1, MAPK8, GSK3B, CXCL1, NFE2L2, HSPB1, STAT3, SLC22A9, CXCL2, NFIB, CCNE1, EDN1, EGF, CITED2, PRL, HSPA1B, TGFB2, PPP3CA, HPGD, EIF1AX, NR1I3,
FSHB, MKI67, CDA, EPHX1, CBR1, NUPR1, DNAJB1, AGT, MMP13, SULT1A1, GDF15, COL1A1, CTH, CTSL, SLC22A6, BMP4, HMGCS1, PRKACB, EGFR, ID2, BDNF, HERPUD1, NGFR, RAD50, NR0B2,
TJP1, KLF5, POMC, ANKRD1, APP, DKK1, HIF1A, MDM2, INHBE, TNFAIP3, DEPP1, GLUL, RAD51, WIPI1, TNFSF10, APAF1, HSD11B2, LHB, GEM, BACE1, SCD, APOB, BIRC5, VLDLR, GADD45B,
SLC7A11, PTGS1, BIRC3, ACSL1, MAPK9, CFLAR, RELN, RRM2, HNF4A, PPARA, AR, TXNRD1, ADIPOR2, DNAJB9, IL12B, ATF3, CCN2, MMP1, FGA, TCF7L2, AKAP12, TGIF1, HSPE1, MTHFD2, ASL,
CCND2, FMO1, E2F1, STAT1, GJA1, TRIB3, PRC1, TYMP, CTSB, HGF, LHFPL2, FKBP5, GNAS, NR4A2, FASLG, ATM, CCL5, FANCL, MCL1, UBC, CHAC1, CEBPB, PMAIP1, DHFR, SQLE,
PIK3R3, DNAJA2, CD44, IGF1R, TIMP2, TRIM2, LMNB1, ODC1, CTSD, CYP19A1, PRKAG2, CES2, PPARD, STC2, COL1A2, SLCO2A1, LGALS3, TUBA1A, ONECUT1, ERBB3, CASP1, GSTA1, ATP2A2, PTK2B, CXCL10,
CASP6, GATA3, BTG3, ANXA2, BBC3, MARCKS, ADM, HSPD1, ANXA5, LMCD1, FABP1, HHEX, KIF20A, SERPINB2, SRC, CCN1, CCNG2, SLC22A5, KRT8, TXNIP, CYP27A1, CSNK2A1, ARL4C, IGFBP2, GAMT,
EPAS1, PPP1R15A, CD47, NDUFA5, SARS1, EDNRB, IL1RN, PDE4B, LYZ, BTG1, KLF4, TFPI, RFC3, AK4, TOP2A, CYCS, PLAT, APOA1, S100A11, SGK1, PHLDA3, NRP1, GPX1, XDH, FGF2,
FHL2, MMP9, DUT, WNT5A, IGFBP1, LCN2, CDKN1C, GSTM3, CHEK1, INHBA, ATF4, SLC2A3, PPP1CB, KCNK1, ATP5F1D, TCF3, GPT, SLC16A1, C3, ACTA1, SLC22A8, ADCY7, CYP4A11, LBP, DDIT4,
FABP4, FNBP1, DLC1, FDFT1, EIF5, IL1R1, SP3, ST13, EGR2, TGFBR3, CA12, CDK4, KLF6, IGFBP5, FASN, HSP90AA1, AIFM1, NEDD9, CDH1, G6PC1, E2F3, TNFRSF10B, POU2F1, CDK7, FBXO32,
KIF2C, ANXA4, PIK3R1, ASS1, S100A10, BCL6, HBEGF, DCT, HSPA9, FADS1, ABCC4, CALR, CDK5, SPHK1, BID, NTN4, CPSF6, AKT2, TAT, RGS2, AZIN1, GLDC, SRGN, CEBPA, NR4A1,
PLCG1, MT1A, CBS, CCL3, STMN1, RAD23B, SHMT1, FOSL2, REST, SNAP29, TM6SF1, MAGED1, GSTA2, RXRA, EIF4A2, ABCA1, LDHB, APEX1, GFRA1, LDLR, SESN2, CHUK, TGFA, TPD52, CAMK4,
ACHE, GSTM2, GUSB, DNAJC5, DNAJB6, PSAT1, MSH2, FN1, MAPK14, HPRT1, HSD17B4, BACH1, ANGPTL4, MAP1B, PLK4, GRB10, SRXN1, BUB1B, ANXA1, CCNB2, SOCS7, PDXK, CDKN2B, MED13L, NR2F1,
SALL1, SLC16A6, CUL4A, TMIE, ACOX1, SRM, TNC, CDKN3, PLK1, THNSL2, NPY, INSIG1, KLF9, ACLY, GHR, PON1, IL18, BAD, G6PD, ME1, TAFA5, MAOA, TLR4, S100A4, ALPL,
GNAI2, ANGPT1, CKB, SELE, CREM, HMGB2, PKIA, HES1, TNFSF9, ADD3, ACADVL, PLIN2, APOA4, FOXO1, TEK, CDC6, ALDOA, TTR, CXCR4, AGL, NAT1, XBP1, RND1, MFGE8, ERBB2,
IFRD1, UGT1A8, LSS, MGST2, TAF9B, ALAS2, MXD1, TNNI3, NR2F2, SEC31A, NUCLEOLIN, MSMO1, NAMPT, SLC10A1, LGALS1, KCNH2, ISL2, LMNA, PAX6, MAPT, BTG2, ECE1, ARHGEF2, MGAT2, ACVR1C,
CCN4, KLF13, AURKA, COL6A3, GOT1, MAP1LC3B, CPT1A, STAR, ATF5, UCK2, NMT2, IDI1, CYB5R3, F2R, HSD3B1, ITGB2, HMGB1, PRLR, NRG1, GALM, HMGN3, AVPI1, GPR137B, TTK, CYP3A7,
ALAS1, AQP3, HMGCS2, EGR3, LPIN1, HSPA4L, DBT, MYO6, TIPIN, VCL, TPM1, ZEB1, RGS16, PLXNA2, CXCL12, MCM7, TAP1, IL6R, CMPK2, ARRDC2, FAM171A1, NRIP1, CYP17A1, PRNP, PDGFA,
MIF, GFAP, PLAU, BSCL2, KLF2, KITLG, DTYMK, FKBP4, F2, SELL, HEXB, JUND, FZD4, PELI1, CYFIP2, TXNRD3, ATP2A1, HSPA5, RGS4, CCNF, TYMS, TKT, SOX4, CBR3, STX3,
GBP1, EVI2A, ABHD2, VGF, DPYSL4, NBL1, NFE2L1, SDC4, TUBB3, PDGFB, SIN3A, HMGCR, HSPH1, BNIP3, RANBP1, DDR1, EMP2, DRD2, ABCC6, TNFSF11, AGO4, CFB, SLC19A1, SDS, TFAP2A,
FCGR2A, GSDME, TIMP3, TEX261, ARSG, TNFRSF11B, SLC46A1, ST3GAL1, RPA2, NET1, MEF2A, FYN, PLA2G2A, RXRG, CDC20, EPO, POLG, ERBB4, CRIP1, DBF4, GPT2, MAP4K4, MASP1, PLIN3, PRR16,
CYP8B1, CD55, IGFBP4, ACSL6, H2BC21, OTC, EIF1, HSPA2, PLG, CRP, SERINC3, SORBS1, BCAR3, NAPEPLD, TMEFF1, GINS1, GPC1, STAT5B, NPPB, CHDH, SOCS6, TLR2, OSBPL8, SLC2A6, BIRC2,
INCENP, ARL6IP5, LAMB1, MAP3K6, NFIL3, CRH, IDH1, GRN, ZDHHC14, MED10, RHOJ, IRS1, SPON1, CHORDC1, PALLD, SLC23A2, COL12A1, CD36, CSF1, GAPDH, PDCD4, PSMD12, MAP2K6, F8, ZBTB20,
CD8A, CX3CL1, ENTPD5, SCNN1A, FOXQ1, PTEN, MUCL1, PLCL1, CSRNP2, ZNF552, DNAJB4, SLC5A5, SLC7A5, DCN, NR3C2, AFP, ENPP1, PDLIM7, PIGA, RAMP1, LOXL2, APOE, CHEK2, NPHS1, ZFP36L2,
IHH, ACO2, FOXA1, PLXNA3, MPC2, NPPA, BAK1, IER5, FMO2, IFITM1, PPIF, GINS2, EIF4EBP1, CXCL5, UGT2B7, ANXA3, BET1L, METRN, BUB3, PLSCR1, PPL, TUBA4A, MELK, AK2, SRSF7,
PHLDB2, GYPC, CAPN6, UGT1A3, HSF1, GCK, CD59, LGALS3BP, USP2, ACKR3, GCNT1, KCNA1, S100A6, TOB1, IL13RA1, AHR, HSD3B2, NTRK2, PPARGC1A, CCR7, PIK3CD, TFF3, DCLK1, BARD1, CPS1,
FAT1, CKAP2, LUM, ELOVL6, AKR7A3, BHLHE40, CEP57, CDR2, TFDP1, TSC22D3, G0S2, ORM1, SELENOP, CLIC4, HCST, COL5A2, TNFRSF19, ROCK1

Set: Anemia, Aplastic
Link: http://ctdbase.org/detail.go?type=disease&acc=MESH:D000741
